calcium-ion regulated exocytosis (GO:0017156)
Mus musculus, miEAA, GO Annotations indirect mature

microRNAs (72):
mmu-miR-3082-5p, mmu-miR-124-3p, mmu-miR-742-3p, mmu-miR-15a-5p, mmu-miR-411-5p, mmu-miR-139-5p, mmu-miR-804, mmu-miR-146b-5p, mmu-miR-292a-5p, mmu-miR-3087-3p, mmu-miR-329-3p, mmu-miR-1195, mmu-miR-140-5p, mmu-miR-466i-3p, mmu-miR-5135, mmu-miR-5101, mmu-miR-384-3p, mmu-miR-34a-5p, mmu-miR-146a-5p, mmu-miR-759, mmu-miR-758-3p, mmu-miR-466d-5p, mmu-miR-340-5p, mmu-miR-466k, mmu-miR-425-5p,
mmu-miR-10b-5p, mmu-miR-3078-5p, mmu-miR-3089-5p, mmu-miR-290a-5p, mmu-miR-582-3p, mmu-miR-342-5p, mmu-miR-541-5p, mmu-miR-146a-3p, mmu-miR-34a-3p, mmu-miR-466h-3p, mmu-miR-302c-3p, mmu-miR-190a-5p, mmu-miR-338-3p, mmu-miR-770-3p, mmu-miR-136-5p, mmu-miR-1192, mmu-miR-34c-5p, mmu-miR-361-5p, mmu-miR-1930-5p, mmu-miR-466i-5p, mmu-miR-10a-5p, mmu-miR-3471, mmu-miR-339-5p, mmu-miR-1896, mmu-miR-665-3p,
mmu-miR-380-3p, mmu-miR-466l-5p, mmu-miR-129-2-3p, mmu-miR-299a-3p, mmu-miR-709, mmu-miR-153-3p, mmu-miR-323-5p, mmu-miR-149-5p, mmu-miR-362-3p, mmu-miR-7b-5p, mmu-miR-706, mmu-miR-3066-5p, mmu-miR-129-1-3p, mmu-miR-3074-2-3p, mmu-miR-380-5p, mmu-miR-9-5p, mmu-miR-181a-5p, mmu-miR-1933-3p, mmu-miR-3470b, mmu-miR-298-5p, mmu-miR-495-3p, mmu-miR-1199-5p
